Organism: Danio rerio
Source: FishEnrichr library GO Biological Process GeneRIF Predicted zscore
Set type: genes predicted for the term from their co-expression with genes already linked to it

Genes (77):
- cacna1da (calcium voltage-gated channel subunit alpha1 Da)
- appa (amyloid beta precursor protein a)
- rac3b (Rac family small GTPase 3b)
- gabrb2a (gamma-aminobutyric acid type A receptor subunit beta2a)
- thrb (thyroid hormone receptor beta)
- slc6a5 (solute carrier family 6 member 5)
- kidins220b (kinase D interacting substrate 220b)
- ntrk3a (neurotrophic tyrosine kinase, receptor, type 3a)
- mapk8ip3 (mitogen-activated protein kinase 8 interacting protein 3)
- zbtb4 (zinc finger and BTB domain containing 4)
- fabp7a (fatty acid binding protein 7, brain, a)
- chd5 (chromodomain helicase DNA binding protein 5)
- pth2 (parathyroid hormone 2)
- en2a (engrailed homeobox 2a)
- atp6v1aa (ATPase H+ transporting V1 subunit Aa)
- diras1a (DIRAS family GTPase 1a)
- ccdc136b (coiled-coil domain containing 136b)
- olfm1a (olfactomedin 1a)
- camk1da (calcium/calmodulin dependent protein kinase IDa)
- glra1 (glycine receptor, alpha 1)
- slc4a4a (solute carrier family 4 member 4a)
- ndrg4 (NDRG family member 4)
- apc (APC regulator of WNT signaling pathway)
- clstn1 (calsyntenin 1)
- chn1 (chimerin 1)
- cplx2a (complexin 2a)
- cdk5r1b (cyclin dependent kinase 5, regulatory subunit 1b (p35))
- dclk2a (doublecortin like kinase 2a)
- cacna1ab (calcium voltage-gated channel subunit alpha1 Ab)
- vamp2 (vesicle-associated membrane protein 2)
- scn8aa (sodium channel, voltage gated, type VIII, alpha subunit a)
- arhgap1 (Rho GTPase activating protein 1)
- kif5aa (kinesin family member 5A, a)
- ppp3ca (protein phosphatase 3, catalytic subunit, alpha isozyme)
- pank2 (pantothenate kinase 2)
- dkk3a (dickkopf WNT signaling pathway inhibitor 3a)
- cacng2a (calcium voltage-gated channel auxiliary subunit gamma 2a)
- shox (shox homeobox)
- stmn4 (stathmin-like 4)
- camk1db (calcium/calmodulin dependent protein kinase IDb)
- s100b (S100 calcium binding protein, beta (neural))
- synj1 (synaptojanin 1)
- epha4a (eph receptor A4a)
- npy (neuropeptide Y)
- slc17a7a (solute carrier family 17 member 7a)
- kif1b (kinesin family member 1B)
- fus (FUS DNA/RNA binding protein)
- pvalb7 (parvalbumin 7)
- c1qtnf4 (C1q and TNF related 4)
- mlc1 (modulator of VRAC current 1)
- atp6v0cb (ATPase H+ transporting V0 subunit cb)
- camk2g1 (calcium/calmodulin dependent protein kinase II gamma 1)
- map1b (microtubule-associated protein 1B)
- cntn1b (contactin 1b)
- sptan1 (spectrin alpha, non-erythrocytic 1)
- nsfa (N-ethylmaleimide-sensitive factor a)
- snap25a (synaptosome associated protein 25a)
- mstna (myostatin a)
- crhb (corticotropin releasing hormone b)
- cacna1aa (calcium voltage-gated channel subunit alpha1 Aa)
- kif3a (kinesin family member 3A)
- dmxl2 (Dmx like 2)
- gja1b (gap junction protein alpha 1b)
- wnk1b (WNK lysine deficient protein kinase 1b)
- elavl4 (ELAV like RNA binding protein 4)
- asic1a (acid sensing ion channel subunit 1a)
- robo2 (roundabout, axon guidance receptor, homolog 2 (Drosophila))
- appb (amyloid beta precursor protein b)
- pgk1 (phosphoglycerate kinase 1)
- slc1a2b (solute carrier family 1 member 2b)
- maptb (microtubule-associated protein tau b)
- atp6v1b2b (ATPase H+ transporting V1 subunit B2b)
- arnt2 (aryl hydrocarbon receptor nuclear translocator 2)
- fez1 (fasciculation and elongation protein zeta 1 (zygin I))
- mtbl (metallothionein-B-like)
- lurap1 (leucine rich adaptor protein 1)
- macf1a (microtubule actin crosslinking factor 1a)

Set: synaptic vesicle exocytosis (GO:0016079)
